microRNA set: mir-4529
Species: Homo sapiens
Database: miEAA, miRBase Family precursor

microRNAs (1):
hsa-mir-4529
